GO term: alpha-N-acetylneuraminate alpha-2,8-sialyltransferase activity
Species: Xenopus laevis
Database: Gene Ontology annotations
Description: Catalysis of the reaction: CMP-N-acetylneuraminate + alpha-N-acetylneuraminyl-(2->3)-beta-D-galactosyl-R = CMP + alpha-N-acetylneuraminyl-(2->8)-alpha-N-acetylneuraminyl-(2->3)-beta-D-galactosyl-R.
Identifier: GO:0003828
Synonyms: alpha-N-acetylneuraminide alpha-2,8-sialyltransferase activity
Parent terms: is a sialyltransferase activity
Aspect: molecular function
Evidence codes: IDA direct assay; IEA electronic annotation

Genes annotated directly (1):
- st8sia1.L (ST8 alpha-N-acetyl-neuraminide alpha-2,8-sialyltransferase 1 L homeolog): enables, IDA PMID:17333390; IEA
